Gene list: site of DNA damage (GO:0090734)
Species: Caenorhabditis elegans
Database: WormEnrichr library GO Cellular Component 2018
Set type: genes annotated to a Gene Ontology cellular component

Genes (11):
com-1, cosa-1, gad-1, hus-1, mre-11, polh-1, polk-1, R02C2.1, rad-50, rad-51, wrn-1
